KLF10 (KLF transcription factor 10)
Homo sapiens, ChEA3 tissue library, ovary

Content: genes co-expressed with the factor in samples of this tissue

Co-expressed genes (300):
C6orf62 PARD6B USP2 MAPK1IP1L TOB1 COQ10B MAP3K8 DNALI1 DCP1A ING3 NUDT19 RAP2B NGDN PLAUR IFITM1 MTPAP DAD1 RP11-500M8.7 IFITM2 IFITM3 ZBTB43 B3GNT7 NRBF2 SPCS2 SLC39A11
SPCS2P4 PSME2 TPI1 LAPTM4A DPAGT1 BROX CGRRF1 PRPF38A HNRNPH2 H3-3B NR4A2 IQCK TMEM139 BCL10 NKX3-1 RP11-544M22.13 RAB5A CD69 YPEL5 OSCP1 NCOA7 CDR2L S100A11 OSER1 CARD16
ATP6V1G1 TCTN3 NAMPTP1 CHP1 CNOT9 TMEM60 RPL7P19 EDN1 PDCL3 EFNA1 TMEM254 B2M PIGT PSMB5 PSENEN C10orf95 UBE2B CLCF1 C1GALT1C1 RBM4 RWDD2B TM4SF1 TSPYL1 NBDY DAZAP2
SKP1 TMEM35B DEDD HCST PMAIP1 SGPL1 APOOL SUMO1 SLC31A2 SELENOK ATP6V1F FTL CAPSL ACVR2A GEM HARBI1 S1PR2 MTIF3 PAFAH1B2 COA3 TPPP3 IL1RN UBE2V1 CCL20 NME5
IFI27 DGUOK RRAGB LAMTOR2 DERL2 OVOL1 MOSPD1 MPZL3 TCEAL1 GNG5 NFKBIA MRPL32 CDC26 CAPZA1 ARID5B UBC DYNLT1 ZNF165 RBM7 EIF1 CTSV NDUFB2 WTAP RP11-762I7.5 CASP1
TECR CYSTM1 RBM8A ARL14 ARLN EIF1B MAK KLF4 TRIB1 PPIAP2 RP11-234B24.6 ARF6 DDX47 IRF9 CXCL3 RAMAC FAM76A COMMD3 CFAP126 DUSP14 ARF4 SEC22B MGST2 SYNJ2BP-COX16 DPY30
FOLR1 TMEM14A HMGN2P4 PACRG PPP3CA TMBIM6 AD000671.6 TIMCC RP3-382I10.7 TSPAN7 LNX1 RBX1 RP11-16E23.4 ABRACL C11orf52 TMEM179B SNW1 RPP21 SRP14 GALM BLNK MORN5 FTLP17 CTD-2583A14.9 AGR3
DNAJA1 COX6A1 BABAM2 EAPP FABP3 NOP16 LSM6 VCF2 RP11-320P11.1 IFIT3 METTL18 TMEM208 CCDC126 WASHC3 SDCBP MRPL50 OST4 PAN3 OCIAD2 COMMD6 ATF3 PSME2P2 RP11-288G3.3 TMEM59 SRP19
GABARAPL2 NDUFV2P1 NDUFC1 DDX24 MRPL39 SDHAF3 RP11-1035H13.3 CLDND1 SLC25A3P1 RP11-288E14.2 UBE2D4 UROD ATP6V1D RND3 TIMM17A KLK13 PDZD11 PHYH ARL6IP5 HSPE1-MOB4 CCL4L2 TMEM242 SOX4 CIMAP3 SAP18
NOP10 ATP5PF CXADR CMC4 MED4 TIMM23 MED27 GEMIN7 UCP2 ZDHHC4 LCMT1 CD9 UQCR10 CD58 DAXX POLR1C C14orf119 HMGCL GNL2 ACP1 ST7 COMMD1 BIRC3 MRPL36 PNOC
GGCT GPN1 MRPS17 KLHL31 PHACTR1 RPL17-C18orf32 CNOT4 TRAF6 RPP30 DUSP10 ELF1 EFNA5 EGR1 ATP6V0E1 HIGD1A CASP2 ABI1 LAMTOR3 CD83 SNRPN SERF2 PIN4 CXorf58 LMAN2L LMBRD1
ALAS1 NPC2 RNASEH1 CCDC167 LSM12 BLOC1S3 STMP1 UCHL3 EXOSC8 RP11-288G3.4 PSMB6 DAMA-236L13.20 YIPF1 MORN2 XXBAC-BPG248L24.12 THAP1 PPIL4 CFAP90 CUTA RP11-104D3.2 MTFR1L C2orf76 HLA-DRB2 PHPT1 ETFRF1
